# nephrotic syndrome type 7

Organism: Xenopus tropicalis
Source: Alliance of Genome Resources disease annotations
Evidence codes: IEA electronic annotation

A familial nephrotic syndrome characterized by onset in the first decade of life of progressive renal disease with proteinuria and membranoproliferative glomerulonephritis that has material basis in homozygous or compound heterozygous mutation in the DGKE gene on chromosome 17q22.

Associated genes (1):
- dgke (diacylglycerol kinase epsilon): implicated via orthology, IEA based on DGKE (Hsa)

Identifier: DOID:0080388
Synonyms: Ig-mediated membranoproliferative glomerulonephritis; Ig-mediated MPGN; immunoglobulin-mediated membranoproliferative glomerulonephritis; immunoglobulin-mediated MPGN; nephrotic syndrome type 7, with membranoproliferative glomerulonephritis; NPHS7
Parent terms: is a autosomal recessive disease; is a familial nephrotic syndrome; is a membranoproliferative glomerulonephritis
